# cupric chloride

Organism: Homo sapiens
Source: Harmonizome dataset CTD Gene-Chemical Interactions
Set type: chemical
Association: gene-chemical associations by manual literature curation
Measurement: association by literature curation

Genes (50):
COMMD1, APP, ATM, CASP7, PROC, HIF1A, ATP7A, ESR1, ATP7B, IFNG, PTGS2, BAX, HK1, SLC31A1, PGR, P2RX2, HSPA5, BCL2L1, AR, IL1A, CCS, MMP2, MAPK8, CDKN1B, CASP8,
SOD1, CYCS, CXCL8, NOS2, CASP9, CSTB, PARP1, TYR, CASP3, CLU, HSP90B1, ENDOG, BCL2, HMOX1, FGF1, MAPK3, ALB, SLC11A2, BACE1, SNCA, CYP1A1, TNF, MAPK1, SQSTM1, PRNP

Link: http://ctdbase.org/detail.go?type=chem&acc=C029892
